Organism: Homo sapiens
Source: Harmonizome dataset Biocarta Pathways
Set type: pathway
Association: protein-pathway associations from curated pathways
Measurement: association by literature curation

Genes (7):
- NFYC (nuclear transcription factor Y subunit gamma)
- NFYB (nuclear transcription factor Y subunit beta)
- RB1 (RB transcriptional corepressor 1)
- TERC (telomerase RNA component)
- SP3 (Sp3 transcription factor)
- SP1 (Sp1 transcription factor)
- NFYA (nuclear transcription factor Y subunit alpha)

Gene list: overview of telomerase rna component gene hterc transcriptional regulation
Link: http://cgap.nci.nih.gov/Pathways/BioCarta/h_tercPathway
